GO term: single strand break repair
Species: Drosophila melanogaster
Database: Gene Ontology annotations
Description: The repair of single strand breaks in DNA. Repair of such breaks is mediated by the same enzyme systems as are used in base excision repair.
Identifier: GO:0000012
Parent terms: is a DNA repair
Aspect: biological process
Evidence codes: IBA biological aspect of ancestor; IEA electronic annotation; ISS sequence or structural similarity

Genes annotated directly (4):
- Aptx (aprataxin): involved in, ISS; IBA
- CG6171 (uncharacterized protein): involved in, ISS
- PNKP (Polynucleotide kinase 3'-phosphatase): involved in, IBA
- XRCC1 (XRCC1): involved in, IEA
